Organism: Candida tropicalis MYA-3404
Source: Gene Ontology annotations
Aspect: molecular function
Evidence codes: IEA electronic annotation

Genes annotated directly (1):
- ERG27 (3-keto-steroid reductase): enables, IEA

GO term: 3-beta-hydroxysteroid 3-dehydrogenase (NADP+) activity
Catalysis of the reaction: a 3-betahydroxyl sterol + NADP+ = a 3-oxosterol sterol + NADPH + H+.
Identifier: GO:0000253
Synonyms: 3-keto sterol reductase activity; 3-keto-steroid reductase activity
Parent terms: is a steroid dehydrogenase activity, acting on the CH-OH group of donors, NAD or NADP as acceptor
